GO term: Rad51C-XRCC3 complex
Species: Arabidopsis thaliana
Database: Gene Ontology annotations
Description: A DNA recombinase mediator complex that contains the Rad51 paralogs RAD51C and XRCC3, or orthologs thereof.
Identifier: GO:0033065
Synonyms: CX3 complex; Rad55-Rad57 complex
Parent terms: is a DNA recombinase mediator complex; is a nuclear protein-containing complex
Aspect: cellular component
Evidence codes: IBA biological aspect of ancestor

Genes annotated directly (2):
- RAD51C (RAS associated with diabetes protein 51C): part of, IBA
- XRCC3 (homolog of X-ray repair cross complementing 3 (XRCC3)): part of, IBA
